Cell type: Spg3, NA
Species: Mus musculus
Database: singleCellBase
Papers: Sertoli cell-only phenotype and scRNA-seq define PRAMEF12 as a factor essential for spermatogenesis in Mouse
Tissue: NA

Markers, PMID 31729367 (6):
- Dnmt3b (DNA methyltransferase 3B)
- Kit (Kit proto-oncogene receptor tyrosine kinase)
- Pramel13 (PRAME like 13)
- Sall4 (spalt like transcription factor 4)
- Sra8
- Zbtb16 (zinc finger and BTB domain containing 16)

Markers, PMID 31729367 (6):
Sall4 Zbtb16 Kit Sra8 Dnmt3b Pramel13
